Organism: Schizosaccharomyces pombe
Source: PomBase single-locus phenotype annotations

Genes whose perturbation gives this phenotype (5):
- atf1 (Atf-CREB family transcription factor Atf1): atf1delta (deletion, transcript expression level) PMID:39761853
- loz1 (zf-C2H2 type transcription factor): loz1-427-522 (partial_amino_acid_deletion, Not assayed or wild type, transcript expression level) PMID:24831008; loz1delta (deletion, transcript expression level) PMID:39761853; loz1delta (deletion, reporter gene assay) PMID:29529046; 5 more
- pap1 (DNA-binding transcription factor, oxidative stress-responsive Pap1/Caf3): pap1delta (deletion, transcript expression level) PMID:39761853
- sod1 (superoxide dismutase Sod1): sod1-nmt1(3'UTR) (other, Not assayed or wild type, Western blot assay) PMID:39761853; sod1+ (wild_type, Ectopic, Western blot assay) PMID:39761853
- sty1 (mitogen-activated protein kinase Sty1): sty1delta (deletion, transcript expression level) PMID:39761853

Phenotype: normal RNA level during cellular response to replete zinc
A cell phenotype observed in the vegetative growth phase of the life cycle in which the amount of RNA measured in a cell during a cellular response to replete levels of zinc ion is normal (i.e. indistinguishable from wild type). Total RNA or a specific RNA may be affected.
Identifier: FYPO:0006830
Synonyms: normal RNA level during cellular response to replete zinc during vegetative growth; normal RNA level during replete zinc; normal RNA level in response to replete zinc; normal transcript level during cellular response to replete zinc
Parent terms: is a normal RNA level during vegetative growth
